Chronic infection
Homo sapiens, Human Phenotype Ontology gene annotations

Presence of a protracted or persistent infection by a pathogen potentially related to an underlying abnormality of the immune system that is not able to clear the infection.

Identifier: HP:0031035
Parent terms: is a Unusual infection
Child terms with annotated genes: Chronic active EBV infection (4); Chronic tinea infection (3)

Genes with this phenotype in their diseases (21):
- TCIRG1 (T cell immune regulator 1, ATPase H+ transporting V0 subunit a3): Intermediate osteopetrosis (ORPHA:210110, very rare)
- ZBTB16 (zinc finger and BTB domain containing 16): Acute promyelocytic leukemia (ORPHA:520, frequent)
- HBB (hemoglobin subunit beta): Unstable beta globin chain variant disease (ORPHA:231226, occasional); Beta-thalassemia major (ORPHA:231214, occasional)
- NPM1 (nucleophosmin 1): Acute promyelocytic leukemia (ORPHA:520, frequent)
- IRF2BP2 (interferon regulatory factor 2 binding protein 2): Acute promyelocytic leukemia (ORPHA:520, frequent)
- STAT5B (signal transducer and activator of transcription 5B): Acute promyelocytic leukemia (ORPHA:520, frequent)
- NABP1 (nucleic acid binding protein 1): Acute promyelocytic leukemia (ORPHA:520, frequent)
- BCOR (BCL6 corepressor): Acute promyelocytic leukemia (ORPHA:520, frequent)
- PRKAR1A (protein kinase cAMP-dependent type I regulatory subunit alpha): Acute promyelocytic leukemia (ORPHA:520, frequent)
- SF3B1 (splicing factor 3b subunit 1): Acquired idiopathic sideroblastic anemia (ORPHA:75564, occasional)
- PLEKHM1 (pleckstrin homology and RUN domain containing M1): Intermediate osteopetrosis (ORPHA:210110, very rare)
- TBL1XR1 (TBL1X/Y related 1): Acute promyelocytic leukemia (ORPHA:520, frequent)
- RARA (retinoic acid receptor alpha): Acute promyelocytic leukemia (ORPHA:520, frequent)
- NUMA1 (nuclear mitotic apparatus protein 1): Acute promyelocytic leukemia (ORPHA:520, frequent)
- RPS14 (ribosomal protein S14): Myelodysplastic syndrome associated with isolated del(5q) chromosome abnormality (ORPHA:86841, occasional)
- TET2 (tet methylcytosine dioxygenase 2): Acquired idiopathic sideroblastic anemia (ORPHA:75564, occasional)
- PML (PML nuclear body scaffold): Acute promyelocytic leukemia (ORPHA:520, frequent)
- BCHE (butyrylcholinesterase): Hereditary butyrylcholinesterase deficiency (ORPHA:132, very rare)
- CLCN7 (Cl-/H+ antiporter 7): Intermediate osteopetrosis (ORPHA:210110, very rare)
- FIP1L1 (factor interacting with PAPOLA and CPSF1): Acute promyelocytic leukemia (ORPHA:520, frequent)
- STAT3 (signal transducer and activator of transcription 3): Acute promyelocytic leukemia (ORPHA:520, frequent)

Further genes annotated to more specific terms (7):
CARD9, PTCRA, IRF8, PIK3R1, AQP5, PIK3CD, MAGT1
